# response to inorganic substance (GO:0010035)

Organism: Homo sapiens
Source: miEAA, GO Annotations indirect mature

microRNAs (52):
- hsa-miR-1-3p
- hsa-miR-124-3p
- hsa-miR-136-5p
- hsa-miR-140-5p
- hsa-miR-151a-5p
- hsa-miR-151b
- hsa-miR-1538
- hsa-miR-155-5p
- hsa-miR-211-3p
- hsa-miR-221-5p
- hsa-miR-3064-3p
- hsa-miR-30a-5p
- hsa-miR-3156-5p
- hsa-miR-335-5p
- hsa-miR-34a-5p
- hsa-miR-3679-3p
- hsa-miR-3938
- hsa-miR-3974
- hsa-miR-422a
- hsa-miR-4252
- hsa-miR-4285
- hsa-miR-433-5p
- hsa-miR-4433a-3p
- hsa-miR-4683
- hsa-miR-4715-3p
- hsa-miR-4738-3p
- hsa-miR-4745-3p
- hsa-miR-4768-3p
- hsa-miR-4779
- hsa-miR-4786-5p
- hsa-miR-4793-3p
- hsa-miR-4793-5p
- hsa-miR-4794
- hsa-miR-484
- hsa-miR-508-5p
- hsa-miR-548e-5p
- hsa-miR-6502-3p
- hsa-miR-6512-3p
- hsa-miR-664a-5p
- hsa-miR-665
- hsa-miR-6716-3p
- hsa-miR-6720-5p
- hsa-miR-6807-5p
- hsa-miR-6840-5p
- hsa-miR-6849-3p
- hsa-miR-6888-5p
- hsa-miR-7161-3p
- hsa-miR-766-3p
- hsa-miR-7703
- hsa-miR-7845-5p
- hsa-miR-8073
- hsa-miR-98-5p
